Organism: Homo sapiens
Source: miEAA, miRPathDB GO Biological process mature

microRNAs (4):
- hsa-miR-296-3p
- hsa-miR-18a-5p
- hsa-miR-296-5p
- hsa-miR-214-3p

microRNA set: inner ear auditory receptor cell differentiation
